negative regulation of cell population proliferation
Rattus norvegicus, Gene Ontology annotations

Any process that stops, prevents or reduces the rate or extent of cell proliferation.

Identifier: GO:0008285
Synonyms: down regulation of cell proliferation; down-regulation of cell proliferation; downregulation of cell proliferation
Parent terms: is a regulation of cell population proliferation; is a negative regulation of cellular process
Regulates: negatively regulates cell population proliferation
Child terms with annotated genes: negative regulation of skeletal muscle cell proliferation (4); negative regulation of osteoblast proliferation (12); negative regulation of fibroblast proliferation (41); negative regulation of smooth muscle cell proliferation (89); negative regulation of epithelial cell proliferation (198); negative regulation of cardiac muscle cell proliferation (18); negative regulation of cell proliferation involved in contact inhibition (4); negative regulation of glial cell proliferation (24); negative regulation of growth plate cartilage chondrocyte proliferation (1); negative regulation of fat cell proliferation (6); negative regulation of leukocyte proliferation (104); negative regulation of mesenchymal cell proliferation (9); negative regulation of chorionic trophoblast cell proliferation (2); negative regulation of cell proliferation involved in kidney development (6); negative regulation of chondrocyte proliferation (5); negative regulation of cell proliferation in bone marrow (1); negative regulation of germ cell proliferation (4); negative regulation of cell proliferation involved in heart morphogenesis (3); negative regulation of neural precursor cell proliferation (33); negative regulation of stem cell proliferation (19); negative regulation of myoblast proliferation (8)
Aspect: biological process
Further genes annotated only to more specific terms: 386
Evidence codes: IBA biological aspect of ancestor; IDA direct assay; IEA electronic annotation; IGI genetic interaction; IMP mutant phenotype; ISO sequence orthology; ISS sequence or structural similarity; NAS non-traceable author statement; TAS traceable author statement

Genes annotated directly (106):
- Adm (adrenomedullin): involved in, IMP PMID:16157033
- Adora1 (adenosine A1 receptor): involved in, IDA PMID:12021208
- Adora2a (adenosine A2a receptor): involved in, IDA PMID:16617164
- Adora2b (adenosine A2B receptor): involved in, IMP PMID:11230362
- Apc (APC regulator of WNT signaling pathway): acts upstream of or within, ISO | involved in, ISS; IEA; ISO
- Axin2 (axin 2): acts upstream of or within, ISO | involved in, IDA PMID:15572025
- Bak1 (BCL2-antagonist/killer 1): involved in, IMP PMID:18349538
- Bche (butyrylcholinesterase): involved in, IMP PMID:21771623
- Bdkrb2 (bradykinin receptor B2): involved in, IMP PMID:12177051
- Bmp2 (bone morphogenetic protein 2): acts upstream of or within, ISO | involved in, ISO
- Bmp4 (bone morphogenetic protein 4): acts upstream of or within, ISO | involved in, ISS; ISO
- Bmp7 (bone morphogenetic protein 7): acts upstream of or within, ISO | involved in, IEA
- Brip1 (BRCA1 interacting DNA helicase 1): involved in, IDA PMID:16771696
- Btg1 (BTG anti-proliferation factor 1): acts upstream of or within, ISO | involved in, ISS; IBA; ISO
- Btg2 (BTG anti-proliferation factor 2): involved in, ISS; IBA; IEA; ISO
- Btg3 (BTG anti-proliferation factor 3): involved in, NAS PMID:10564823
- Cacnb4 (calcium voltage-gated channel auxiliary subunit beta 4): involved in, IDA PMID:28587927
- Ccn5 (cellular communication network factor 5): involved in, IDA PMID:9742130
- Cdkn1b (cyclin-dependent kinase inhibitor 1B): acts upstream of or within, ISO | involved in, IMP PMID:23612739; IEA; ISO
- Cdkn2b (cyclin-dependent kinase inhibitor 2B): involved in, IMP PMID:7546221; IBA; ISO
- Cebpa (CCAAT/enhancer binding protein alpha): involved in, IDA PMID:11672531; IEA
- Celf1 (CUGBP, Elav-like family member 1): acts upstream of, IDA (occurs in epithelial cell of small intestine) PMID:30514107
- Clmn (calmin): acts upstream of or within, ISO | involved in, IBA
- Cpeb1 (cytoplasmic polyadenylation element binding protein 1): involved in, IMP PMID:21865454
- Csk (C-terminal Src kinase): acts upstream of or within, ISO | involved in, IDA PMID:10411542; IEA
- Cth (cystathionine gamma-lyase): involved in, IMP PMID:15347670
- Cyss (cystatin S): involved in, IDA PMID:8862019
- Ddx20 (DEAD-box helicase 20): involved in, IGI with UniProtKB:Q8R4Z4 (occurs in promyelocyte; part of cellular response to granulocyte macrophage colony-stimulating factor stimulus) PMID:12007404
- Dhcr24 (24-dehydrocholesterol reductase): involved in, IMP PMID:15577914
- Fbxo2 (F-box protein 2): involved in, IDA PMID:9857061
- Fgfr2 (fibroblast growth factor receptor 2): acts upstream of or within, ISO | involved in, IEA
- Flcn (folliculin): acts upstream of or within positive effect, ISO
- Fnip1 (folliculin interacting protein 1): acts upstream of or within positive effect, ISO
- Fnip2 (folliculin interacting protein 2): acts upstream of or within positive effect, ISO
- Fosl1 (FOS like 1, AP-1 transcription factor subunit): involved in, IMP PMID:14597411
- Foxa3 (forkhead box A3): involved in, IMP PMID:9878541
- Fth1 (ferritin heavy chain 1): involved in, ISS
- Fxyd2 (FXYD domain-containing ion transport regulator 2): involved in, IMP PMID:15280368
- Gabbr1 (gamma-aminobutyric acid type B receptor subunit 1): involved in, IMP PMID:15147298
- Gal (galanin and GMAP prepropeptide): involved in, IDA PMID:12119556
- Gja1 (gap junction protein, alpha 1): involved in, IDA PMID:12952975
- Gjb6 (gap junction protein, beta 6): involved in, IDA PMID:11238193
- Gnrhr (gonadotropin releasing hormone receptor): involved in, IDA PMID:14551223
- Gper1 (G protein-coupled estrogen receptor 1): involved in, IDA PMID:23907461
- Grm4 (glutamate metabotropic receptor 4): involved in, TAS PMID:16178733
- Hdac1 (histone deacetylase 1): involved in, IDA PMID:18271930
- Hmox1 (heme oxygenase 1): involved in, IDA PMID:16319139
- Hnf4a (hepatocyte nuclear factor 4, alpha): involved in, IDA PMID:15541721; ISO
- Hspg2 (heparan sulfate proteoglycan 2): involved in, IDA PMID:14656929
- Ifnb1 (interferon beta 1): involved in, IDA PMID:9126338
- Ifng (interferon gamma): involved in, IDA PMID:11940252
- Igfbp3 (insulin-like growth factor binding protein 3): acts upstream of or within, ISO | involved in, IMP PMID:22067319
- Il10 (interleukin 10): involved in, IDA PMID:12016123; IEA; ISO
- Il10ra (interleukin 10 receptor subunit alpha): involved in, IDA PMID:12016123
- Il1rl1 (interleukin 1 receptor-like 1): involved in, IDA PMID:20014349
- Il24 (interleukin 24): acts upstream of or within, ISO | involved in, IDA PMID:19258414
- Il6 (interleukin 6): involved in, IMP PMID:9645688
- Insl3 (insulin-like 3): involved in, IDA PMID:15956754
- Itgb1 (integrin subunit beta 1): involved in, IMP PMID:18658130
- Kank2 (KN motif and ankyrin repeat domains 2): involved in, IBA; IEA; ISO
- Kiss1 (KiSS-1 metastasis-suppressor): involved in, IDA PMID:11457843
- Kiss1r (KISS1 receptor): involved in, IDA PMID:11457843
- Magi2 (membrane associated guanylate kinase, WW and PDZ domain containing 2): involved in, IDA PMID:17880912
- Mfn2 (mitofusin 2): involved in, IMP PMID:15322553; IMP PMID:26485208
- Minar1 (membrane integral NOTCH2 associated receptor 1): involved in, IBA; IEA; ISO
- Nf2 (NF2, moesin-ezrin-radixin like (MERLIN) tumor suppressor): acts upstream of or within, ISO | involved in, IBA; ISO
- Nos1 (nitric oxide synthase 1): involved in, IMP PMID:20338922
- Notch1 (notch receptor 1): acts upstream of or within, ISO | involved in, ISS; IEA; ISO
- Nppc (natriuretic peptide C): involved in, IDA PMID:17562543
- Optn (optineurin): involved in, IMP PMID:28776281
- Pds5b (PDS5 cohesin associated factor B): involved in, IDA PMID:12072405; ISO
- Pemt (phosphatidylethanolamine N-methyltransferase): involved in, IMP PMID:7929120
- Phb1 (prohibitin 1): involved in, IMP PMID:17043753; ISO
- Pkp2 (plakophilin 2): involved in, IMP PMID:21985446
- Pmp22 (peripheral myelin protein 22): involved in, IDA PMID:11519720; IMP PMID:7720703
- Pparg (peroxisome proliferator-activated receptor gamma): acts upstream of or within, ISO | involved in, IMP PMID:16556873; IMP PMID:18594976
- Ppp1r15a (protein phosphatase 1, regulatory subunit 15A): involved in, IDA PMID:12813455
- Ptch1 (patched 1): acts upstream of or within, ISO | involved in, ISO
- Pten (phosphatase and tensin homolog): acts upstream of or within, ISO | involved in, IDA PMID:14656929; IEA; ISO
- Ptger2 (prostaglandin E receptor 2): involved in, IDA PMID:15481309
- Ptgis (prostaglandin I2 synthase): involved in, IMP PMID:10536678
- Ptgs2 (prostaglandin-endoperoxide synthase 2): involved in, IDA PMID:11756433
- Ptpn1 (protein tyrosine phosphatase, non-receptor type 1): involved in, IMP PMID:16373608
- Ptprf (protein tyrosine phosphatase, receptor type, F): involved in, IMP PMID:16415345
- Ptprz1 (protein tyrosine phosphatase, receptor type Z1): involved in, IMP PMID:9809586
- Pttg1 (PTTG1 regulator of sister chromatid separation, securin): involved in, IMP PMID:9092795
- Rara (retinoic acid receptor, alpha): involved in, IDA PMID:12704731
- Reg1a (regenerating family member 1 alpha): involved in, IMP PMID:18929742
- Rxfp2 (relaxin family peptide receptor 2): involved in, IDA PMID:15956754
- Rxra (retinoid X receptor alpha): involved in, IMP PMID:16344269
- Sfrp4 (secreted frizzled-related protein 4): involved in, IDA PMID:18567805; ISO
- Smad2 (SMAD family member 2): involved in, IMP PMID:15987742
- Smad3 (SMAD family member 3): involved in, IDA PMID:15987742; IEA; ISO
- Srf (serum response factor): involved in, IMP PMID:16081871
- Tfap2a (transcription factor AP-2 alpha): acts upstream of or within, ISO | involved in, ISO
- Tgfb2 (transforming growth factor, beta 2): involved in, IMP PMID:15944186; ISS; ISO
- Tgfb3 (transforming growth factor, beta 3): acts upstream of or within, ISO | involved in, IDA PMID:11002343; ISS; IEA; ISO
- Tgfbr2 (transforming growth factor, beta receptor 2): involved in, IMP PMID:15958511; IGI with Tgfb1 PMID:15961557
- Timp2 (TIMP metallopeptidase inhibitor 2): acts upstream of or within, ISO | involved in, IDA PMID:15901773
- Tlr2 (toll-like receptor 2): involved in, IDA PMID:21971760
- Tnf (tumor necrosis factor): involved in, IDA PMID:15476580
- Tp53 (tumor protein p53): acts upstream of, IMP (occurs in epithelial cell of small intestine) PMID:30514107 | acts upstream of or within, ISO | involved in, ISO
- Trpv2 (transient receptor potential cation channel, subfamily V, member 2): involved in, IMP PMID:25869297
- Tsc1 (TSC complex subunit 1): acts upstream of or within, ISO | involved in, IMP PMID:17376623; IBA; ISO
- Tsc2 (TSC complex subunit 2): acts upstream of or within, ISO | involved in, IMP PMID:17376623
- Wt1 (WT1 transcription factor): involved in, ISS; IBA; ISO

Genes annotated directly: acts upstream of or within, ISO (121):
Ackr3, Agbl4, Agt, Agtpbp1, Aimp2, Ambra1, Asph, B4galt1, Bax, Bcl11b, Bcl2, Bcl6, Becn1, C18h18orf54, Cav1, Cav2, Ccn6, Cd37, Cd9, Cdh5, Cer1, Cherp, Cxcl12, Ddr1, Dpt,
Drd2, E2f7, Esr2, Fgf10, Fgf2, Fgfr3, Fgfrl1, Flt3, Fntb, Fzd5, Gata1, Gata3, Gdf11, Ggnbp2, Gli3, Glmn, Gpc3, Hdac4, Hsf1, Ier3ip1, Ifitm3, Igf1, Inca1, Inpp5d, Inppl1,
Jak2, Jarid2, Jun, Kifap3, Klf4, Kmt2a, Lbx1, Lefty1, Lif, Lzts2, Men1, Mir219-2, Mir219a1, Msx1, Msx2, Mtbp, Muc2, Nf1, Nfe2, Nfib, Nkx3-1, Nr2e3, Nrk, Ovol2, Pax6,
Pdx1, Phf14, Phox2b, Ppp2r3b, Prkca, Ptges, Pth1r, Rarb, Rarg, Rassf5, Rb1, Rbm10, Rbpj, Ripply3, Rnf41, Robo1, Runx1, Serpine2, Six5, Skap2, Slfn2, Slit2, Slit3, Smad1, Smad4,
Smarcb1, Sox9, Spry1, Spry2, Stat3, Stk3, Stk4, Tax1bp3, Tff1, Tgif1, Tpbg, Trim24, Trim35, Tsg101, Tspan32, Twist2, Vegfc, Vsx2, Wdr77, Xirp1, Zeb1

Genes annotated directly: acts upstream of or within, ISO | involved in, IEA; ISO (9):
Cdkn1a Cdkn2c Foxo4 Ing5 Irf6 Pml Prox1 Slurp1 Smarca2

Genes annotated directly: involved in, IEA; ISO (51):
Zfp503, Cops8, Dnaja3, Cdkn2a, Kat2b, Ddah1, Sod2, Bmpr2, Rb1cc1, Dis3l2, Gsdme, Cldn3, App, Tfap4, Ifi35, Sult2b1, Aldh1a2, Ptprj, Insm1, Adora3, Zfp777, Arid2, Ptpn14, Wnt9a, Niban2,
Mmrn2, Wwc2, Cbfa2t3, Rerg, Dnajb2, Tmem127, Thbs1, Map2k1, Sirt6, Cdkn2d, Cldn19, Etv3, Fezf1, Ski, Sfrp2, Zbtb17, P3h3, Smad6, Neurl1, Ing4, Tns2, Sfrp5, Dusp1, Avpr2, Ptpru,
Pim2

Genes annotated directly: involved in, ISS; IEA; ISO (7):
- Ereg (epiregulin)
- Inhba (inhibin subunit beta A)
- Itga1 (integrin subunit alpha 1)
- Lyn (LYN proto-oncogene, Src family tyrosine kinase)
- P3h2 (prolyl 3-hydroxylase 2)
- Smyd2 (SET and MYND domain containing 2)
- Tgfb1 (transforming growth factor, beta 1)

Genes annotated directly: involved in, ISO (123):
- Acvrl1 (activin A receptor like type 1)
- Alox15b (arachidonate 15-lipoxygenase, type B)
- Ar (androgen receptor)
- Atg101 (autophagy related 101)
- Atg13 (autophagy related 13)
- Bmp5 (bone morphogenetic protein 5)
- Bnipl (BCL2 interacting protein like)
- Cd200 (Cd200 molecule)
- Cdh13 (cadherin 13)
- Chd5 (chromodomain helicase DNA binding protein 5)
- Cnot7 (CCR4-NOT transcription complex, subunit 7)
- Csf1r (colony stimulating factor 1 receptor)
- Cyp27b1 (cytochrome P450, family 27, subfamily b, polypeptide 1)
- Dll4 (delta like canonical Notch ligand 4)
- Dux4 (double homeobox 4)
- Eef1e1 (eukaryotic translation elongation factor 1 epsilon 1)
- Enpp7 (ectonucleotide pyrophosphatase/phosphodiesterase 7)
- Fezf2 (Fez family zinc finger 2)
- Fktn (fukutin)
- Foxp3 (forkhead box P3)
- Frzb (frizzled-related protein)
- Gpr3 (G protein-coupled receptor 3)
- H2ac1 (H2A clustered histone 1)
- H2ac10 (H2A clustered histone 10)
- H2ac12 (H2A clustered histone 12)
- H2ac18 (H2A clustered histone 18)
- H2ac20 (H2A clustered histone 20)
- H2ac21 (H2A clustered histone 21)
- H2ac23 (H2A clustered histone 23)
- H2ac25 (H2A clustered histone 25)
- H2ac4 (H2A clustered histone 4)
- H2aj (H2A.J histone)
- H2ax (H2A.X variant histone)
- Hist1h2ac (histone cluster 1 H2A family member C)
- Hist1h2af (histone cluster 1 H2A family member F)
- Hist1h2ah (histone cluster 1 H2A family member H)
- Hist1h2ai (histone cluster 1, H2ai)
- hist1h2ail2 (histone cluster 1, H2ai-like2)
- Hist1h2al1 (histone cluster 1 H2A family like 1)
- Hist1h2an (histone cluster 1, H2an)
- Hist2h2aa2 (histone cluster 2 H2A family member A2)
- Hras (HRas proto-oncogene, GTPase)
- Iapp (islet amyloid polypeptide)
- Ifit3 (interferon-induced protein with tetratricopeptide repeats 3)
- Ifitm1 (interferon induced transmembrane protein 1)
- Ifne (interferon, epsilon)
- Ifnl1 (interferon, lambda 1)
- Il1a (interleukin 1 alpha)
- Il1b (interleukin 1 beta)
- Itgb1bp1 (integrin subunit beta 1 binding protein 1)
- Klf13 (KLF transcription factor 13)
- Lmna (lamin A/C)
- LOC100910554 (histone H2A type 1-like)
- Mir133a1 (microRNA 133a-1)
- Mir133b (microRNA 133b)
- Mir137 (microRNA 137)
- Mir138-1 (microRNA 138-1)
- Mir138-2 (microRNA 138-2)
- Mir15b (microRNA 15b)
- Mir16-2 (microRNA 16-2)
- Mir195 (microRNA 195)
- Mir204 (microRNA 204)
- Mir21 (microRNA 21)
- Mir214 (microRNA 214)
- Mir218-1 (microRNA 218-1)
- Mir218-2 (microRNA 218-2)
- Mir221 (microRNA 221)
- Mir24-1 (microRNA 24-1)
- Mir24-2 (microRNA 24-2)
- Mir26a1 (microRNA 26a-1)
- Mir29a (microRNA 29a)
- Mir29b-3 (microRNA mir-29b-3)
- Mir29b1 (microRNA 29b-1)
- Mir29b2 (microRNA 29b-2)
- Mir30c1 (microRNA 30c-1)
- Mir30c2 (microRNA 30c-2)
- Mir3582 (microRNA 3582)
- Mir449a (microRNA 449a)
- Mir711 (microRNA 711)
- Mir9-1 (microRNA 9-1)
- Mir9-2 (microRNA 9-2)
- Mir9-3 (microRNA 9-3)
- Myocd (myocardin)
- Nacc2 (NACC family member 2)
- Ndrg1 (N-myc downstream regulated 1)
- Nherf1 (NHERF family PDZ scaffold protein 1)
- Nmi (N-myc (and STAT) interactor)
- Nos3 (nitric oxide synthase 3)
- Nudt6 (nudix hydrolase 6)
- Nupr2 (nuclear protein 2, transcriptional regulator)
- Pbrm1 (polybromo 1)
- Plk5 (polo-like kinase 5)
- Podn (podocan)
- Ppp2r5c (protein phosphatase 2, regulatory subunit B', gamma)
- Ptprk (protein tyrosine phosphatase, receptor type, K)
- Raf1 (Raf-1 proto-oncogene, serine/threonine kinase)
- Rbm38 (RNA binding motif protein 38)
- Rgcc (regulator of cell cycle)
- Rnf139 (ring finger protein 139)
- Rps6ka2 (ribosomal protein S6 kinase A2)
- Scin (scinderin)
- Sfrp1 (secreted frizzled-related protein 1)
- Sh2b3 (SH2B adaptor protein 3)
- Spin4 (spindlin family, member 4)
- St18 (ST18 C2H2C-type zinc finger transcription factor)
- Stk11 (serine/threonine kinase 11)
- Strn (striatin)
- Taf6 (TATA-box binding protein associated factor 6)
- Tbrg1 (transforming growth factor beta regulator 1)
- Tesc (tescalcin)
- Tfap2b (transcription factor AP-2 beta)
- Tial1 (Tia1 cytotoxic granule-associated RNA binding protein-like 1)
- Tmigd3 (transmembrane and immunoglobulin domain containing 3)
- Tp73 (tumor protein p73)
- Ulk1 (unc-51 like autophagy activating kinase 1)
- Vdr (vitamin D receptor)
- Vhl (von Hippel-Lindau tumor suppressor)
- Wdr6 (WD repeat domain 6)
- Wnk2 (WNK lysine deficient protein kinase 2)
- Wwc1 (WW and C2 domain containing 1)
- Wwc3 (WWC family member 3)
- Zbtb49 (zinc finger and BTB domain containing 49)
- Zbtb7c (zinc finger and BTB domain containing 7C)

Genes annotated directly: involved in, ISS; ISO (38):
Adarb1, Adgrg1, Atf5, Cdc73, Cib1, Ctcf, Ctnnb1, Cyp1b1, Dab2ip, Dlc1, Dll1, Eif2ak1, Erbb4, F2r, Fuz, Gpld1, Gtpbp4, Hmga1, Hrg, Hrgl1, Hspa1a, Hspa1b, Myog, Nox4, Npm1,
Ntrk1, Nup62, Pdpn, Ptk2b, Ptpn2, Rapgef2, Sh3bp4, Tbx5, Tent5b, Tes, Tmem196, Tob1, Tp53inp1

Genes annotated directly: acts upstream of, ISO (7):
- Klf11 (KLF transcription factor 11)
- Mir23a (microRNA 23a)
- Mir320a (microRNA 320a)
- Mir34b (microRNA 34b)
- Mir34c (microRNA 34c)
- Mir93 (microRNA 93)
- Mir98 (microRNA 98)

Genes annotated directly: involved in, IBA (4):
Btg1b, Sav1, Nupr1, Btg1c

Genes annotated directly: involved in, IEA (7):
- Ilk (integrin-linked kinase)
- Ctnnbip1 (catenin, beta-interacting protein 1)
- Ceacam1 (CEA cell adhesion molecule 1)
- Dlec1 (DLEC1 cilia and flagella associated protein)
- Rarres1 (retinoic acid receptor responder 1)
- Tnfrsf9 (TNF receptor superfamily member 9)
- Abi3bp (ABI family member 3 binding protein)

Shown not to apply (1):
- Ntrk1 : involved in, ISO
